# Zinc finger, LIM-type

Organism: Caenorhabditis elegans
Source: WormEnrichr library InterPro Domains 2019
Set type: genes whose proteins contain a domain or belong to a family

Genes (9):
- mec-3 (Mechanosensory protein 3)
- pxl-1 (Paxillin homolog 1)
- unc-97 (LIM domain-containing protein unc-97)
- unc-95 (LIM domain-containing protein unc-95)
- lin-11 (Protein lin-11)
- pin-2 (LIM domain-containing protein pin-2)
- ceh-14 (LIM/homeobox protein ceh-14)
- ttx-3 (LIM/homeobox protein ttx-3)
- zyx-1 (Zyxin)
